positive regulation of serine C-palmitoyltransferase activity (GO:1904222)
Homo sapiens, miEAA, GO Annotations indirect mature

microRNAs (71):
hsa-miR-106a-5p, hsa-miR-106b-5p, hsa-miR-136-5p, hsa-miR-145-5p, hsa-miR-147a, hsa-miR-149-5p, hsa-miR-150-5p, hsa-miR-16-5p, hsa-miR-17-5p, hsa-miR-186-3p, hsa-miR-203a-3p, hsa-miR-20a-5p, hsa-miR-20b-5p, hsa-miR-2110, hsa-miR-2113, hsa-miR-223-5p, hsa-miR-302a-3p, hsa-miR-302b-3p, hsa-miR-302c-3p, hsa-miR-302d-3p, hsa-miR-302e, hsa-miR-3150a-3p, hsa-miR-320e, hsa-miR-329-3p, hsa-miR-362-3p,
hsa-miR-3646, hsa-miR-372-3p, hsa-miR-373-3p, hsa-miR-3926, hsa-miR-3941, hsa-miR-4271, hsa-miR-4484, hsa-miR-450a-2-3p, hsa-miR-4725-3p, hsa-miR-4731-5p, hsa-miR-4753-5p, hsa-miR-5010-3p, hsa-miR-5089-5p, hsa-miR-512-3p, hsa-miR-515-5p, hsa-miR-519d-3p, hsa-miR-519d-5p, hsa-miR-519e-5p, hsa-miR-520a-3p, hsa-miR-520b-3p, hsa-miR-520c-3p, hsa-miR-520d-3p, hsa-miR-520e-3p, hsa-miR-526b-3p, hsa-miR-548an,
hsa-miR-5571-5p, hsa-miR-5589-5p, hsa-miR-5695, hsa-miR-574-5p, hsa-miR-603, hsa-miR-619-5p, hsa-miR-624-3p, hsa-miR-6506-5p, hsa-miR-6763-5p, hsa-miR-6768-3p, hsa-miR-6780b-5p, hsa-miR-6796-3p, hsa-miR-6810-5p, hsa-miR-6818-5p, hsa-miR-6857-5p, hsa-miR-6867-5p, hsa-miR-8485, hsa-miR-9-5p, hsa-miR-92a-1-5p, hsa-miR-92a-3p, hsa-miR-93-5p
